regulation of cytokine production
Sus scrofa, Gene Ontology annotations

Any process that modulates the frequency, rate, or extent of production of a cytokine.

Identifier: GO:0001817
Synonyms: regulation of cytokine anabolism; regulation of cytokine biosynthesis; regulation of cytokine formation; regulation of cytokine synthesis
Parent terms: is a regulation of gene expression; is a regulation of multicellular organismal process
Regulates: regulates cytokine production
Child terms with annotated genes: negative regulation of cytokine production (140); positive regulation of cytokine production (276); regulation of cytokine production involved in immune response (47); regulation of vascular endothelial growth factor production (24); regulation of type I interferon production (91); regulation of chemokine production (51); regulation of granulocyte macrophage colony-stimulating factor production (9); regulation of hepatocyte growth factor production (1); regulation of type II interferon production (49); regulation of interleukin-1 production (49); regulation of interleukin-10 production (28); regulation of interleukin-12 production (26); regulation of interleukin-13 production (9); regulation of interleukin-15 production (1); regulation of interleukin-17 production (19); regulation of interleukin-18 production (2); regulation of interleukin-2 production (32); regulation of interleukin-23 production (7); regulation of interleukin-3 production (1); regulation of interleukin-4 production (13); regulation of interleukin-5 production (7); regulation of interleukin-6 production (84); regulation of interleukin-8 production (52); regulation of transforming growth factor beta production (12); regulation of granzyme B production (2); regulation of fibroblast growth factor production (1); regulation of cytokine production involved in inflammatory response (30); regulation of macrophage colony-stimulating factor production (3); regulation of tumor necrosis factor superfamily cytokine production (87); regulation of endothelin production (1)
Aspect: biological process
Further genes annotated only to more specific terms: 387
Evidence codes: IBA biological aspect of ancestor; IEA electronic annotation; ISS sequence or structural similarity

Genes annotated directly (1):
- LTF (lactotransferrin): involved in, IEA; ISS

Genes annotated directly: involved in, IBA (39):
- A0A5G2QDW5
- A0A5G2QYT7
- A0A5G2R220
- A0A5G2RK01
- A0A8W4FMG0
- BTN1A1 (butyrophilin subfamily 1 member A1)
- BTNL2 (butyrophilin like 2)
- BTNL9 (butyrophilin like 9)
- CD276 (CD276 molecule)
- ERMAP (erythroblast membrane associated protein)
- HHLA2 (HHLA2 member of B7 family)
- HIC2 (HIC ZBTB transcriptional repressor 2)
- ICOSLG (inducible T cell costimulator ligand)
- LOC100512174 (butyrophilin-like protein 1)
- LOC100513868 (butyrophilin-like protein 1)
- LOC110261334
- PATZ1 (POZ/BTB and AT hook containing zinc finger 1)
- PLAGL1 (PLAG1 like zinc finger 1)
- VTCN1 (V-set domain containing T cell activation inhibitor 1)
- ZBTB12 (zinc finger and BTB domain containing 12)
- ZBTB14 (zinc finger and BTB domain containing 14)
- ZBTB17 (zinc finger and BTB domain containing 17)
- ZBTB2 (zinc finger and BTB domain containing 2)
- ZBTB20 (zinc finger and BTB domain containing 20)
- ZBTB26 (zinc finger and BTB domain containing 26)
- ZBTB32 (zinc finger and BTB domain containing 32)
- ZBTB33 (zinc finger and BTB domain containing 33)
- ZBTB34 (zinc finger and BTB domain containing 34)
- ZBTB37 (zinc finger and BTB domain containing 37)
- ZBTB39 (zinc finger and BTB domain containing 39)
- ZBTB45 (zinc finger and BTB domain containing 45)
- ZBTB49 (zinc finger and BTB domain containing 49)
- ZBTB6 (zinc finger and BTB domain containing 6)
- ZFP82 (ZFP82 zinc finger protein)
- ZNF12 (zinc finger protein 12)
- ZNF22 (zinc finger protein 22)
- ZNF32 (zinc finger protein 32)
- ZNF41 (zinc finger protein 41)
- ZNF510 (zinc finger protein 510)

Genes annotated directly: involved in, IEA (8):
F11R ZFPM1 STAT3 IL10 TRAF3 CCN4 LRRC19 CASP8
